Organism: Saccharomyces cerevisiae S288C
Source: Alliance of Genome Resources disease annotations
Further genes annotated only to more specific terms: 353
Evidence codes: IEA electronic annotation

Associated genes (8):
- MET12 (methylenetetrahydrofolate reductase (NAD(P)H) MET12): implicated via orthology, IEA based on MTHFR (Hsa)
- HXK2 (hexokinase 2): implicated via orthology, IEA based on HK1 (Hsa)
- GLK1 (glucokinase): implicated via orthology, IEA based on HK1 (Hsa)
- HXK1 (hexokinase 1): implicated via orthology, IEA based on HK1 (Hsa)
- EMI2 (putative glucokinase): implicated via orthology, IEA based on HK1 (Hsa)
- NGK1 (hexokinase): implicated via orthology, IEA based on HK1 (Hsa)
- MET13 (methylenetetrahydrofolate reductase (NAD(P)H) MET13): implicated via orthology, IEA based on MTHFR (Hsa)
- ERS1 (cystinosin-like protein ERS1): implicated via orthology, IEA based on CTNS (Hsa)

Disease: eye disease
An eye and adnexa disease that is located in the eye.
Identifier: DOID:5614
Synonyms: eye diseases; eye disorder
Parent terms: is a sensory system disease
Child terms with annotated genes: Cogan syndrome (1); corneal disease (20); leprosy (5); microphthalmia (12); lens disease (66); scleral disease (1); ocular motility disease (25); visual pathway disease (19); lacrimal apparatus disease (7); blindness (16); Marfan syndrome (2); glaucoma (36); optic nerve disease (58); uveal disease (36); eyelid disease (10); retinal disease (161); fundus dystrophy (68); Vision Disorders (22); eye adnexa disease (11); Hereditary Eye Diseases (125); Eye Neoplasms (7); Eye Abnormalities (29); ocular hypertension (37); orbital disease (11); vitreous disease (2); eye degenerative disease (109); refractive error (14)
